Organism: Drosophila melanogaster
Source: FlyBase phenotype annotations (phenotypic class, or the anatomical structure affected)

Genes whose perturbation gives this phenotype (14):
- bin (biniou): bin<R22> (embryonic stage 12) PMID:22609944; bin<unspecified> PMID:11691840; bin<R22> (embryonic stage 13) PMID:22609944
- Alk (Anaplastic lymphoma kinase): Alk<1> (embryonic stage 13) PMID:22609944
- jeb (jelly belly): jeb<-c1> (embryonic stage 13) PMID:22609944
- htl (heartless): htl<AB42> (embryonic stage) PMID:22219352; htl<AB42> (embryonic stage 13) PMID:22609944; htl<AB42> (embryonic stage 12) PMID:22609944
- hkb (huckebein): hkb<XM9> PMID:10457009
- twi (twist): twi<ey53> PMID:10457009
- ths (thisbe): ths<759> (embryonic stage 13) PMID:22609944; ths<759> (embryonic stage 12) PMID:22609944
- tll (tailless): tll<1> PMID:10457009
- fkh (fork head): fkh<6> PMID:10457009
- lmd (lame duck): lmd<E202> PMID:25000973
- tin (tinman): tin<EC40> PMID:10720429
- byn (brachyenteron): byn<4> PMID:10457009; byn<5> PMID:10457009
- HLH54F (HLH54F): HLH54F<Δ598> PMID:20736287; HLH54F<S1750> PMID:20736287
- blow (blown fuse): blow<2> PMID:25000973

Further genes annotated to more specific terms (2):
- wg (wingless)
- LanB2 (Laminin B2)

Phenotype: longitudinal trunk visceral muscle primordium
This primordium first becomes distinct at around stage 11 as a group of cells at the posterior tip of the trunk visceral mesoderm (the tail end of the germ-band). During germ-band retraction these cells migrate anteriorly and split into two clusters - one on either side of the posterior midgut primordium. When these cell reach the anterior tip of the posterior midgut primordium they disperse anteriorly as two rows along the germband. Finally, during midgut closure these cells spread regularly over the underlying circular visceral muscle primordium.
Identifier: FBbt:00017008
Synonyms: caudal visceral mesoderm; CVM; longitudinal visceral muscle precursor; P1 LoViMus
Parent terms: is a developing embryonic structure; is a trunk visceral muscle primordium; part of late extended germ band embryo; part of dorsal closure embryo; part of caudal mesoderm
Child terms with annotated genes: hindgut visceral muscle primordium (2); midgut longitudinal visceral muscle primordium (1)
